ubiquitin ligase-substrate adaptor activity
Homo sapiens, Harmonizome dataset GO Molecular Function Annotations 2023

Link: http://amigo.geneontology.org/amigo/term/GO:1990756
Set type: molecular function
Association: gene-molecular function associations from curated gene annotations
Measurement: association by literature curation

Genes (45):
AMBRA1, ANKRD9, APPBP2, ARRDC1, ARRDC4, BTRC, DAW1, DCAF1, DCAF12, DCAF13, DET1, FBXL19, FBXL2, FBXO3, FBXO4, FBXO42, FBXO45, FBXO7, FBXO9, FEM1A, FEM1B, FEM1C, FZR1, KEAP1, KLHDC1,
KLHDC10, KLHDC2, KLHDC3, KLHL15, KLHL22, KLHL25, PCMTD1, PDCD6, PEF1, PRAME, PRAMEF6, PRAMEF9, SH3BGRL, SKP1, SPSB1, SPSB2, SPSB4, TRPC4AP, VHL, ZSWIM8
